Set: NON RARE IN EUROPE: Familial hypobetalipoproteinemia ORPHA:426
Species: Homo sapiens
Database: Enrichr library Orphanet Augmented 2021
Set type: genes associated with a disease
Resource: http://www.orphadata.org/

Genes (104):
- CPB2 (carboxypeptidase B2)
- SLC39A5 (solute carrier family 39 member 5)
- UGT2B10 (UDP glucuronosyltransferase family 2 member B10)
- TTR (transthyretin)
- TM4SF5 (transmembrane 4 L six family member 5)
- MBL2 (mannose binding lectin 2)
- PKLR (pyruvate kinase L/R)
- SLC25A47 (solute carrier family 25 member 47)
- CYP2C19 (cytochrome P450 family 2 subfamily C member 19)
- GSTA2 (glutathione S-transferase alpha 2)
- GBA3 (glucosylceramidase beta 3 (gene/pseudogene))
- FGG (fibrinogen gamma chain)
- F9 (coagulation factor IX)
- UGT2A3 (UDP glucuronosyltransferase family 2 member A3)
- HAO1 (hydroxyacid oxidase 1)
- OTC (ornithine transcarbamylase)
- SAA4 (serum amyloid A4, constitutive)
- AHSG (alpha 2-HS glycoprotein)
- SERPINA4 (serpin family A member 4)
- MYLIP (myosin regulatory light chain interacting protein)
- SLC17A2 (solute carrier family 17 member 2)
- SLC2A2 (solute carrier family 2 member 2)
- AFM (afamin)
- SLC17A1 (solute carrier family 17 member 1)
- APOA2 (apolipoprotein A2)
- G6PC1 (glucose-6-phosphatase catalytic subunit 1)
- CPN1 (carboxypeptidase N subunit 1)
- ABCG8 (ATP binding cassette subfamily G member 8)
- ABCG5 (ATP binding cassette subfamily G member 5)
- SLC28A1 (solute carrier family 28 member 1)
- SULT2A1 (sulfotransferase family 2A member 1)
- AGXT2 (alanine--glyoxylate aminotransferase 2)
- HAO2 (hydroxyacid oxidase 2)
- CYP3A7 (cytochrome P450 family 3 subfamily A member 7)
- TMEM82 (transmembrane protein 82)
- SERPINC1 (serpin family C member 1)
- C8A (complement C8 alpha chain)
- HABP2 (hyaluronan binding protein 2)
- NR0B2 (nuclear receptor subfamily 0 group B member 2)
- FETUB (fetuin B)
- CYP3A4 (cytochrome P450 family 3 subfamily A member 4)
- APOC3 (apolipoprotein C3)
- F11 (coagulation factor XI)
- UNC93A (unc-93 homolog A)
- VTN (vitronectin)
- NR1H4 (nuclear receptor subfamily 1 group H member 4)
- MTND4P20 (MT-ND4 pseudogene 20)
- PRODH2 (proline dehydrogenase 2)
- APOB (apolipoprotein B)
- CFHR5 (complement factor H related 5)
- FGL1 (fibrinogen like 1)
- A1CF (APOBEC1 complementation factor)
- PLA2G12B (phospholipase A2 group XIIB)
- SERPINA11 (serpin family A member 11)
- UGT2B27P (UDP glucuronosyltransferase family 2 member B27, pseudogene)
- F13B (coagulation factor XIII B chain)
- ADH1A (alcohol dehydrogenase 1A (class I), alpha polypeptide)
- APOA4 (apolipoprotein A4)
- MTTP (microsomal triglyceride transfer protein)
- APOA5 (apolipoprotein A5)
- MOGAT2 (monoacylglycerol O-acyltransferase 2)
- ITIH2 (inter-alpha-trypsin inhibitor heavy chain 2)
- SLC17A4 (solute carrier family 17 member 4)
- APOH (apolipoprotein H)
- FGB (fibrinogen beta chain)
- NPC1L1 (NPC1 like intracellular cholesterol transporter 1)
- C6 (complement C6)
- FGA (fibrinogen alpha chain)
- F7 (coagulation factor VII)
- ADH6 (alcohol dehydrogenase 6 (class V))
- SMLR1 (small leucine rich protein 1)
- MAT1A (methionine adenosyltransferase 1A)
- ALB (albumin)
- FABP1 (fatty acid binding protein 1)
- C8B (complement C8 beta chain)
- GC (GC vitamin D binding protein)
- SERPINA7 (serpin family A member 7)
- PON1 (paraoxonase 1)
- KNG1 (kininogen 1)
- AGXT (alanine--glyoxylate aminotransferase)
- UGT1A4 (UDP glucuronosyltransferase family 1 member A4)
- APOA1 (apolipoprotein A1)
- PCK1 (phosphoenolpyruvate carboxykinase 1)
- HNF1A (HNF1 homeobox A)
- ENPP7 (ectonucleotide pyrophosphatase/phosphodiesterase 7)
- SLC22A7 (solute carrier family 22 member 7)
- GSTA1 (glutathione S-transferase alpha 1)
- ALDOB (aldolase, fructose-bisphosphate B)
- F2 (coagulation factor II, thrombin)
- SERPINA6 (serpin family A member 6)
- TM4SF4 (transmembrane 4 L six family member 4)
- OIT3 (oncoprotein induced transcript 3)
- CREB3L3 (cAMP responsive element binding protein 3 like 3)
- BHMT (betaine--homocysteine S-methyltransferase)
- ANGPTL3 (angiopoietin like 3)
- UGT2B7 (UDP glucuronosyltransferase family 2 member B7)
- CFHR2 (complement factor H related 2)
- PCSK9 (proprotein convertase subtilisin/kexin type 9)
- HNF4A (hepatocyte nuclear factor 4 alpha)
- APCS (amyloid P component, serum)
- UGT2B4 (UDP glucuronosyltransferase family 2 member B4)
- PRAP1 (proline rich acidic protein 1)
- PAH (phenylalanine hydroxylase)
- AMBP (alpha-1-microglobulin/bikunin precursor)
